# dopamine:sodium symporter activity

Organism: Canis lupus familiaris
Source: Gene Ontology annotations
Aspect: molecular function
Evidence codes: IEA electronic annotation

Enables the transfer of a solute or solutes from one side of a membrane to the other according to the reaction: dopamine(out) + Na+(out) + Cl-(out)= dopamine(in) + Na+(in) + Cl-(in).

Genes annotated directly (2):
- SLC6A2 (solute carrier family 6 member 2): enables, IEA
- SLC6A3 (solute carrier family 6 member 3): enables, IEA

Identifier: GO:0005330
Synonyms: dopamine transmembrane transporter activity; dopamine:sodium:chloride symporter activity; sodium/dopamine symporter activity
Parent terms: is a monoamine transmembrane transporter activity; is a sodium:chloride symporter activity
